Organism: Mus musculus
Source: MSigDB 2026.2.Mm, Mammalian Phenotype Ontology

Members (66):
- Acp2 (acid phosphatase 2, lysosomal)
- Akt3 (Akt serine/threonine kinase 3)
- Ap3b2 (adaptor-related protein complex 3, beta 2 subunit)
- Arhgef9 (CDC42 guanine nucleotide exchange factor 9)
- Arx (aristaless related homeobox)
- Bckdk (branched chain ketoacid dehydrogenase kinase)
- Celf4 (CUGBP, Elav-like family member 4)
- Clcn3 (chloride channel, voltage-sensitive 3)
- Dnm1 (dynamin 1)
- Eef1d (eukaryotic translation elongation factor 1 delta)
- Fcgr2b (Fc receptor, IgG, low affinity IIb)
- Fmr1 (fragile X messenger ribonucleoprotein 1)
- Fosb (Fos B proto-oncogene, AP-1 transcription factor subunit)
- Gabbr1 (gamma-aminobutyric acid type B receptor subunit 1)
- Gabbr2 (gamma-aminobutyric acid type B receptor subunit 2)
- Gabra1 (gamma-aminobutyric acid type A receptor subunit alpha 1)
- Gabrb3 (GABRB3, gamma-aminobutyric acid type A receptor subunit beta 3)
- Gabrg2 (gamma-aminobutyric acid type A receptor, subunit gamma 2)
- Gad2 (glutamic acid decarboxylase 2)
- Glra1 (glycine receptor, alpha 1 subunit)
- Gria2 (glutamate receptor, ionotropic, AMPA2 (alpha 2))
- Grin2d (glutamate receptor, ionotropic, NMDA2D (epsilon 4))
- Hcn2 (hyperpolarization-activated, cyclic nucleotide-gated K+ 2)
- Helt (helt bHLH transcription factor)
- Htr2c (5-hydroxytryptamine (serotonin) receptor 2C)
- Htt (huntingtin)
- Itpr1 (inositol 1,4,5-trisphosphate receptor 1)
- Kcna1 (potassium voltage-gated channel, shaker-related subfamily, member 1)
- Kcnc2 (potassium voltage gated channel, Shaw-related subfamily, member 2)
- Kcnj11 (potassium inwardly rectifying channel, subfamily J, member 11)
- Kcnj6 (potassium inwardly-rectifying channel, subfamily J, member 6)
- Kcnq2 (potassium voltage-gated channel, subfamily Q, member 2)
- Kcnt1 (potassium channel, subfamily T, member 1)
- Kdm1a (lysine (K)-specific demethylase 1A)
- Lgi1 (leucine-rich repeat LGI family, member 1)
- Lhx6 (LIM homeobox protein 6)
- Mbnl2 (muscleblind like splicing factor 2)
- Mecp2 (methyl CpG binding protein 2)
- Neurod1 (neurogenic differentiation 1)
- Neurod2 (neurogenic differentiation 2)
- Nr4a3 (nuclear receptor subfamily 4, group A, member 3)
- Otc (ornithine transcarbamylase)
- Pacsin1 (protein kinase C and casein kinase substrate in neurons 1)
- Pcmt1 (protein-L-isoaspartate (D-aspartate) O-methyltransferase 1)
- Plp1 (proteolipid protein (myelin) 1)
- Plppr4 (phospholipid phosphatase related 4)
- Ptgs2 (prostaglandin-endoperoxide synthase 2)
- Rai1 (retinoic acid induced 1)
- Ryr2 (ryanodine receptor 2, cardiac)
- S1pr2 (sphingosine-1-phosphate receptor 2)
- Scn1a (sodium channel, voltage-gated, type I, alpha)
- Scn1b (sodium channel, voltage-gated, type I, beta)
- Slc12a5 (solute carrier family 12, member 5)
- Slc17a5 (solute carrier family 17 (anion/sugar transporter), member 5)
- Slc25a46 (solute carrier family 25, member 46)
- Slc32a1 (solute carrier family 32 (GABA vesicular transporter), member 1)
- Slc7a10 (solute carrier family 7 (cationic amino acid transporter, y+ system), member 10)
- Slc9a1 (solute carrier family 9 (sodium/hydrogen exchanger), member 1)
- Snap91 (synaptosomal-associated protein 91)
- Synj1 (synaptojanin 1)
- Szt2 (SZT2 subunit of KICSTOR complex)
- Tbc1d24 (TBC1 domain family, member 24)
- Tmem151b (transmembrane protein 151B)
- Ube3a (ubiquitin protein ligase E3A)
- Vcp (valosin containing protein)
- Wwox (WW domain-containing oxidoreductase)

Gene set: MP_TONIC_CLONIC_SEIZURES
increased number or decreased threshold for the induction of a seizure characterized by initial rigidity followed by rhythmic jerking movements
Exact source: MP:0003997
